Organism: Danio rerio
Source: Gene Ontology annotations
Aspect: molecular function
Evidence codes: IEA electronic annotation

Genes annotated directly (2):
- nnt: enables, IEA
- nnt2: enables, IEA

GO term: proton-translocating NAD(P)+ transhydrogenase activity
Catalysis of the reaction: H+(in) + NAD+ + NADPH = H+(out) + NADH + NADP+.
Identifier: GO:0008750
Parent terms: is a proton transmembrane transporter activity; is a oxidoreduction-driven active transmembrane transporter activity; is a active monoatomic ion transmembrane transporter activity
